Organism: Escherichia coli K-12
Source: Gene Ontology annotations
Aspect: molecular function
Evidence codes: IEA electronic annotation

Genes annotated directly (1):
- ytfP (gamma-glutamylamine cyclotransferase family protein YtfP): enables, IEA

GO term: gamma-glutamylaminecyclotransferase activity
Catalysis of the reaction: epsilon-(L-gamma-glutamyl)-L-lysine = L-lysine + 5-oxo-L-proline.
Identifier: GO:0061929
Parent terms: is a amidine-lyase activity
